Organism: Homo sapiens
Source: Harmonizome dataset GAD Gene-Disease Associations
Set type: disease
Association: gene-disease associations curated from genetic association studies
Measurement: genetic association by data aggregation from genome-wide association and other genetic association studies

Genes (16):
- TOLLIP (toll interacting protein)
- TNFRSF18 (TNF receptor superfamily member 18)
- TRAF6 (TNF receptor associated factor 6)
- LBP (lipopolysaccharide binding protein)
- TICAM1 (TIR domain containing adaptor molecule 1)
- TLR4 (toll like receptor 4)
- CD14 (CD14 molecule)
- TNFRSF4 (TNF receptor superfamily member 4)
- TNFRSF14 (TNF receptor superfamily member 14)
- SOCS1 (suppressor of cytokine signaling 1)
- IRAK4 (interleukin 1 receptor associated kinase 4)
- TNFSF4 (TNF superfamily member 4)
- TIRAP (TIR domain containing adaptor protein)
- MYD88 (MYD88 innate immune signal transduction adaptor)
- IRAK3 (interleukin 1 receptor associated kinase 3)
- IRAK1 (interleukin 1 receptor associated kinase 1)

Gene list: antibody response to pertussis vaccination
disease cluster belonging to disease group immune (Genetic Association Database)
